actin filament binding (GO:0051015)
Danio rerio, FishEnrichr library GO Molecular Function 2018

Set type: genes annotated to a Gene Ontology molecular function

Genes (102):
- myom1a (myomesin 1a (skelemin))
- wasa (WASP actin nucleation promoting factor a)
- alpk3a (alpha kinase 3a)
- capza1b (capping actin protein of muscle Z-line subunit alpha 1b)
- syne1b (spectrin repeat containing, nuclear envelope 1b)
- mylka (myosin, light chain kinase a)
- arpc2 (actin related protein 2/3 complex, subunit 2)
- shroom1 (shroom family member 1)
- arpc3 (actin related protein 2/3 complex, subunit 3)
- obsl1a (obscurin like cytoskeletal adaptor 1a)
- mylkb (myosin light chain kinase b)
- add3b (adducin 3 (gamma) b)
- tnnc2.2 (troponin C2, fast skeletal type, tandem duplicate 2)
- pstpip1a (proline-serine-threonine phosphatase interacting protein 1a)
- arpc1a (actin related protein 2/3 complex, subunit 1A)
- dmtn (dematin actin binding protein)
- add1 (adducin 1 (alpha))
- syne3 (spectrin repeat containing, nuclear envelope family member 3)
- fscn2b (fascin actin-bundling protein 2, retinal b)
- myom2b (myomesin 2b)
- mybphb (myosin binding protein Hb)
- mybpc2b (myosin binding protein Cb)
- tpm2 (tropomyosin 2 (beta))
- capza1a (capping actin protein of muscle Z-line subunit alpha 1a)
- ablim3 (actin binding LIM protein family, member 3)
- mybpha (myosin binding protein Ha)
- twf1b (twinfilin actin-binding protein 1b)
- arpc5b (actin related protein 2/3 complex, subunit 5B)
- hmcn2 (hemicentin 2)
- twf2 (twinfilin actin binding protein 2)
- ttn.2 (titin, tandem duplicate 2)
- wipf1a (WAS/WASL interacting protein family, member 1a)
- tnnc1b (troponin C type 1b (slow))
- nrap (nebulin-related anchoring protein)
- zgc:86896 (zgc:86896)
- tmem201 (transmembrane protein 201)
- ablim1b (actin binding LIM protein 1b)
- aif1l (allograft inflammatory factor 1 like)
- klhl17 (kelch like family member 17)
- shroom2b (shroom family member 2b)
- mybpc2a (myosin binding protein Ca)
- cyfip1 (cytoplasmic FMR1 interacting protein 1)
- hip1 (huntingtin interacting protein 1)
- pls1 (plastin 1 (I isoform))
- gas7a (growth arrest specific 7a)
- add3a (adducin 3 (gamma) a)
- ablim1a (actin binding LIM protein 1a)
- pstpip2 (proline-serine-threonine phosphatase interacting protein 2)
- wdr1 (WD repeat domain 1)
- shroom3 (shroom family member 3)
- obsl1b (obscurin like cytoskeletal adaptor 1b)
- tpm1 (tropomyosin 1 (alpha))
- ablim2 (actin binding LIM protein family, member 2)
- mybpc1 (myosin binding protein C1)
- arpc5a (actin related protein 2/3 complex, subunit 5A)
- neb (nebulin)
- hip1rb (huntingtin interacting protein 1 related b)
- pls3 (plastin 3 (T isoform))
- si:dkey-197j19
- myom2a (myomesin 2a)
- add2 (adducin 2 (beta))
- myom3 (myomesin 3)
- waslb (WASP like actin nucleation promoting factor b)
- arpc5lb (actin related protein 2/3 complex subunit 5 like b)
- tnnc1a (troponin C type 1a (slow))
- tpm3 (tropomyosin 3)
- samd14 (sterile alpha motif domain containing 14)
- pstpip1b (proline-serine-threonine phosphatase interacting protein 1b)
- lcp1 (lymphocyte cytosolic protein 1 (L-plastin))
- tpm4a (tropomyosin 4a)
- shtn1 (shootin 1)
- mybpc3 (myosin binding protein C3)
- tpm4b (tropomyosin 4b)
- ppp1r9bb (protein phosphatase 1, regulatory subunit 9Bb)
- espn (espin)
- ppp1r9ba (protein phosphatase 1, regulatory subunit 9Ba)
- frg1 (FSHD region gene 1)
- capzb (capping actin protein of muscle Z-line subunit beta)
- tpma (alpha-tropomyosin)
- wasla (WASP like actin nucleation promoting factor a)
- fscn2a (fascin actin-bundling protein 2, retinal a)
- si:ch211-207i1
- ppp1r9a (protein phosphatase 1, regulatory subunit 9A)
- espnla (espin like a)
- si:rp71-17i16
- wipf2a (WAS/WASL interacting protein family, member 2a)
- wipf2b (WAS/WASL interacting protein family, member 2b)
- fscn1b (fascin actin-bundling protein 1b)
- clmnb (calmin b)
- myom1b (myomesin 1b)
- shroom4 (shroom family member 4)
- espnlb (espin like b)
- shroom2a (shroom family member 2a)
- igfn1
- wasb (WASP actin nucleation promoting factor b)
- fscn1a (fascin actin-bundling protein 1a)
- twf2b (twinfilin actin-binding protein 2b)
- wipf1b (WAS/WASL interacting protein family, member 1b)
- arpc5la (actin related protein 2/3 complex subunit 5 like a)
- wipf3 (WAS/WASL interacting protein family member 3)
- arpc1b (actin related protein 2/3 complex, subunit 1B)
- ctnna1 (catenin alpha 1)
